Organism: Mus musculus
Source: Enrichr library KEGG 2019 Mouse
Set type: genes taking part in a curated pathway
Resource: https://www.kegg.jp/

Genes (9):
- Mpst (mercaptopyruvate sulfurtransferase)
- Bpnt1 (3'(2'), 5'-bisphosphate nucleotidase 1)
- Bpnt2 (3'(2'), 5'-bisphosphate nucleotidase 2)
- Papss2 (3'-phosphoadenosine 5'-phosphosulfate synthase 2)
- Sqor (sulfide quinone oxidoreductase)
- Suox (sulfite oxidase)
- Ethe1 (ethylmalonic encephalopathy 1)
- Papss1 (3'-phosphoadenosine 5'-phosphosulfate synthase 1)
- Tst (thiosulfate sulfurtransferase, mitochondrial)

Gene set: Sulfur metabolism
